Pravastatin Action Pathway
Mus musculus, SMPDB, Enrichment Map gene sets

Identifier: SMP0000089
Note: members projected from human orthologs

Genes (21):
- Ebp (EBP cholestenol delta-isomerase)
- Nsdhl (NAD(P) dependent steroid dehydrogenase-like)
- Lss (lanosterol synthase)
- Acat2 (acetyl-Coenzyme A acetyltransferase 2)
- Hsd17b7 (hydroxysteroid (17-beta) dehydrogenase 7)
- Fdft1 (farnesyl diphosphate farnesyl transferase 1)
- Mvk (mevalonate kinase)
- Cyp51 (cytochrome P450, family 51)
- Soat1 (sterol O-acyltransferase 1)
- Sc5d (sterol-C5-desaturase)
- Fdps (farnesyl diphosphate synthetase)
- Dhcr24 (24-dehydrocholesterol reductase)
- Lipa (lipase A, lysosomal acid type)
- Idi1 (isopentenyl-diphosphate delta isomerase)
- Hmgcr (3-hydroxy-3-methylglutaryl-Coenzyme A reductase)
- Ggps1 (geranylgeranyl diphosphate synthase 1)
- Mvd (mevalonate (diphospho) decarboxylase)
- Msmo1 (methylsterol monoxygenase 1)
- Sqle (squalene epoxidase)
- Tm7sf2 (transmembrane 7 superfamily member 2)
- Pmvk (phosphomevalonate kinase)
